ndufv2
Homo sapiens, Harmonizome dataset GeneRIF Biological Term Annotations

NADH dehydrogenase (ubiquinone) flavoprotein 2, 24kDa. The NADH-ubiquinone oxidoreductase complex (complex I) of the mitochondrial respiratory chain catalyzes the transfer of electrons from NADH to ubiquinone, and consists of at least 43 subunits. The complex is located in the inner mitochondrial membrane. This gene encodes the 24 kDa subunit of complex I, and is involved in electron transfer. Mutations in this gene are implicated in Parkinson's disease, bipolar disorder, schizophrenia, and have been found in one case of early onset hypertrophic cardiomyopathy and encephalopathy. A non-transcribed pseudogene of this locus is found on chromosome 19. [provided by RefSeq, Oct 2009] (NCBI Entrez Gene Database, 4729)

Set type: biological term
Association: gene-biological term associations from literature-supported statements describing functions of genes
Measurement: association by literature curation

Genes (3):
NDUFV1 NDUFV2 SP1
